# Cimetidine Action Pathway

Organism: Rattus norvegicus
Source: SMPDB, Enrichment Map gene sets
Note: members projected from human orthologs

Genes (9):
- Gast (gastrin)
- Sstr4 (somatostatin receptor 4)
- Atp4b (ATPase H+/K+ transporting subunit beta)
- Atp4a (ATPase H+/K+ transporting subunit alpha)
- Ca1 (carbonic anhydrase 1)
- Cckbr (cholecystokinin B receptor)
- Chrm3 (cholinergic receptor, muscarinic 3)
- Clic2 (CLIC family member 2)
- Sst (somatostatin)

Identifier: SMP0000232
